# decreased asparagine import

Organism: Schizosaccharomyces pombe
Source: PomBase single-locus phenotype annotations

A cellular process phenotype observed in the vegetative growth phase of the life cycle in which the import of asparagine into the cell occurs to a lower extent than normal.

Genes whose perturbation gives this phenotype (1):
- vba2 (vacuolar amino acid uptake transporter): vba2delta (deletion, Substance quantification) PMID:20944394

Identifier: FYPO:0001594
Synonyms: decreased asparagine import during vegetative growth; decreased asparagine import into cell; decreased asparagine uptake; decreased L-asparagine import; decreased L-asparagine import across plasma membrane; reduced asparagine import
Parent terms: is a decreased amino acid import during vegetative growth; is a abnormal asparagine import
